tRNA dihydrouridine synthase activity
Candidozyma auris, Gene Ontology annotations

Catalysis of the reaction: a 5,6-dihydrouridine in tRNA + NAD(P)+ = a uridine in tRNA + H+ + NAD(P)H.

Identifier: GO:0017150
Parent terms: is a RNA dihydrouridine synthase activity; is a catalytic activity, acting on a tRNA
Aspect: molecular function
Evidence codes: IEA electronic annotation

Genes annotated directly: enables, IEA (5):
- CJI97_003716
- CJI97_001033
- CJI97_001301
- CJI97_002606
- CJI97_005716
